Adrenoleukodystrophy X-linked
Homo sapiens, Enrichr library Rare Diseases GeneRIF ARCHS4 Predictions

Set type: genes associated with a disease
Resource: https://www.ncbi.nlm.nih.gov/gene/about-generif

Genes (200):
ABCD1, ABHD12, ABHD2, ACADVL, ACO1, ACP2, ACP5, ACSL1, ACSS2, ADIPOR2, AGPAT2, AKT1S1, ALDH4A1, AMDHD2, AMPD3, ANO6, ANXA11, APH1A, APLP2, APOC1, APOE, ARHGAP31, ARHGEF10L, ARHGEF11, ASAH1,
ATP13A3, B4GALT5, BCL3, BLTP2, C1QA, C1QC, CAPG, CCR5, CCRL2, CD163, CD68, CD81, CEBPA, CEBPB, CERS2, CHMP4B, CLCN7, CLUH, CREG1, CTNNA1, CTSA, CTSB, CTSD, CTSL, CTSZ,
CXCL16, CYFIP1, CYP27A1, DNM2, EHD1, EIF4G1, EMILIN2, EPHX1, EPOP, ESRRA, FAM20C, FBP1, FCGRT, FLVCR2, FOSL2, FTH1, FTL, G0S2, GAA, GAK, GBA1, GLUD1, GM2A, GNS, GPNMB,
GPR84, GRINA, GRN, GSN, GSR, HEXB, HS1BP3, HSD3B7, ICAM1, IER3, IFI30, IGF2R, IL13RA1, IL1RN, ILRUN, INF2, INSIG1, IRAK2, ISY1-RAB43, KCNJ5-AS1, LAMP1, LDHD, LGMN, LHFPL2, LILRB4,
LONRF3, LPL, LRP5, MAFG, MAN2B1, MAPKAPK2, METRNL, MGAT1, MGAT4B, MINK1, MMP19, MMP9, MOB3C, MSC, NAGLU, NECTIN2, NINJ1, NPC2, NPL, NR1H3, NUCB1, OGDH, OGFR, OSGIN1, P4HB,
PACSIN2, PC, PCYT2, PDXK, PFKFB3, PI4K2A, PICALM, PIM3, PKD2L1, PLA2G7, PLAUR, PLD3, PLEKHM2, PLEKHO2, PLXNB2, POR, PPIF, PSAP, RAB20, RAB35, RAB5C, RAB7B, RETSAT, RNASE1, RNF19B,
RP11-295K3.1, RXRA, SBNO2, SCARB2, SDF4, SELENOP, SIGLEC1, SIRPA, SLC15A3, SLC39A7, SLC49A3, SLC4A2, SLCO2B1, SMG5, SNX9, SOCS3, SPHK1, SPSB1, SQOR, SQSTM1, SRC, SRXN1, STAB1, TAOK2, TBC1D9B,
TFE3, TICAM1, TJP2, TM4SF19, TMBIM1, TMEM127, TMEM63B, TMT1A, TNFAIP2, TNIP1, TNS3, TOM1, TPCN1, TPRA1, TREM2, TRIP10, UNC93B1, UPF1, VAC14, VPS37C, VSIG4, WDR81, ZC3H12A, ZDHHC5, ZMYND15
